WAY-348770
Homo sapiens, Probes & Drugs

Targets (15):
- ALDH1A1 (aldehyde dehydrogenase 1 family member A1): biochemical pActivity 5.2
- FFP: biochemical pActivity 4.3
- HPGD (15-hydroxyprostaglandin dehydrogenase): biochemical pActivity 5.55
- HSP90AA1 (heat shock protein 90 alpha family class A member 1): biochemical pActivity 5.58
- IMPA1 (inositol monophosphatase 1): biochemical pActivity 4.55
- LEF: biochemical pActivity 5.0
- LMNA (lamin A/C): biochemical pActivity 5.35
- MAPK1 (mitogen-activated protein kinase 1): biochemical pActivity 4.7
- MAPT (microtubule associated protein tau): biochemical pActivity 4.45
- NPC1 (NPC intracellular cholesterol transporter 1): biochemical pActivity 5.7
- PF3D7_1443900: biochemical pActivity 5.49
- RAB9A (RAB9A, member RAS oncogene family): biochemical pActivity 6.1
- RECQL (RecQ like helicase): biochemical pActivity 4.85
- RORC (RAR related orphan receptor C): biochemical pActivity 4.45
- TSHR (thyroid stimulating hormone receptor): biochemical pActivity 4.6
